Organism: Homo sapiens
Source: Harmonizome dataset DisGeNET Gene-Disease Associations
Set type: disease
Association: gene-disease associations curated from genetic association studies
Measurement: genetic association by data aggregation from genome-wide association and other genetic association studies

Genes (137):
- BAG6 (BAG cochaperone 6)
- MT-CO2 (mitochondrially encoded cytochrome c oxidase II)
- EPHX1 (epoxide hydrolase 1)
- SGSH (N-sulfoglucosamine sulfohydrolase)
- MDM2 (MDM2 proto-oncogene)
- PSORS1C1 (psoriasis susceptibility 1 candidate 1)
- PARP1 (poly(ADP-ribose) polymerase 1)
- CUL4A (cullin 4A)
- CD33 (CD33 molecule)
- SCN1A (sodium voltage-gated channel alpha subunit 1)
- FDXR (ferredoxin reductase)
- SCT (secretin)
- CYP2D6 (cytochrome P450 family 2 subfamily D member 6 (gene/pseudogene))
- IL4R (interleukin 4 receptor)
- TIMM8A (translocase of inner mitochondrial membrane 8A)
- ALOX5 (arachidonate 5-lipoxygenase)
- SFRP1 (secreted frizzled related protein 1)
- GZMB (granzyme B)
- IL4 (interleukin 4)
- ABCB6 (ATP binding cassette subfamily B member 6 (LAN blood group))
- HLA-C (major histocompatibility complex, class I, C)
- ALB (albumin)
- JAK2 (Janus kinase 2)
- PLG (plasminogen)
- CASP9 (caspase 9)
- MPRIP (myosin phosphatase Rho interacting protein)
- CYP2B6 (cytochrome P450 family 2 subfamily B member 6)
- CCL17 (C-C motif chemokine ligand 17)
- SCO2 (synthesis of cytochrome C oxidase 2)
- SETX (senataxin)
- SLC17A5 (solute carrier family 17 member 5)
- GFER (growth factor, augmenter of liver regeneration)
- CABIN1 (calcineurin binding protein 1)
- PAEP (progestagen associated endometrial protein)
- BCL2L10 (BCL2 like 10)
- THBS1 (thrombospondin 1)
- GJA1 (gap junction protein alpha 1)
- CCL27 (C-C motif chemokine ligand 27)
- VCP (valosin containing protein)
- FSHB (follicle stimulating hormone subunit beta)
- TRAF3IP2 (TRAF3 interacting protein 2)
- RET (ret proto-oncogene)
- HLA-A (major histocompatibility complex, class I, A)
- IKZF1 (IKAROS family zinc finger 1)
- PROM1 (prominin 1)
- PLXNA3 (plexin A3)
- DERL1 (derlin 1)
- CFH (complement factor H)
- HSPG2 (heparan sulfate proteoglycan 2)
- APC (APC regulator of Wnt signaling pathway)
- HLA-DQB1 (major histocompatibility complex, class II, DQ beta 1)
- EP300 (EP300 lysine acetyltransferase)
- UPP1 (uridine phosphorylase 1)
- NOS3 (nitric oxide synthase 3)
- ERCC1 (ERCC excision repair 1, endonuclease non-catalytic subunit)
- PSMC5 (proteasome 26S subunit, ATPase 5)
- SDHD (succinate dehydrogenase complex subunit D)
- RB1 (RB transcriptional corepressor 1)
- PANK2 (pantothenate kinase 2)
- GSTM1 (glutathione S-transferase mu 1)
- CYP2C9 (cytochrome P450 family 2 subfamily C member 9)
- NUCB1 (nucleobindin 1)
- ANXA1 (annexin A1)
- ABCG2 (ATP binding cassette subfamily G member 2 (JR blood group))
- ETS2 (ETS proto-oncogene 2, transcription factor)
- CYP3A4 (cytochrome P450 family 3 subfamily A member 4)
- IL13 (interleukin 13)
- CCR10 (C-C motif chemokine receptor 10)
- EGFR (epidermal growth factor receptor)
- PML (PML nuclear body scaffold)
- C5AR1 (complement C5a receptor 1)
- IFNA13 (interferon alpha 13)
- ARIH1 (ariadne RBR E3 ubiquitin protein ligase 1)
- DSP (desmoplakin)
- ELMO1 (engulfment and cell motility 1)
- CSF3 (colony stimulating factor 3)
- NOS2 (nitric oxide synthase 2)
- KEAP1 (kelch like ECH associated protein 1)
- HLA-B (major histocompatibility complex, class I, B)
- IFNA2 (interferon alpha 2)
- RIPK3 (receptor interacting serine/threonine kinase 3)
- HLA-DRB1 (major histocompatibility complex, class II, DR beta 1)
- CYP2C19 (cytochrome P450 family 2 subfamily C member 19)
- TP53 (tumor protein p53)
- PCM1 (pericentriolar material 1)
- TLR2 (toll like receptor 2)
- PTGER3 (prostaglandin E receptor 3)
- FAS (Fas cell surface death receptor)
- TNF (tumor necrosis factor)
- TLR3 (toll like receptor 3)
- GNLY (granulysin)
- CAV1 (caveolin 1)
- ERBB2 (erb-b2 receptor tyrosine kinase 2)
- CRP (C-reactive protein)
- TCF19 (transcription factor 19)
- CELF2 (CUGBP Elav-like family member 2)
- RBM45 (RNA binding motif protein 45)
- IL15 (interleukin 15)
- MARCHF1 (membrane associated ring-CH-type finger 1)
- SPAG9 (sperm associated antigen 9)
- FPR1 (formyl peptide receptor 1)
- HDLBP (high density lipoprotein binding protein)
- TGFB1 (transforming growth factor beta 1)
- CD37 (CD37 molecule)
- SPTBN2 (spectrin beta, non-erythrocytic 2)
- CD274 (CD274 molecule)
- TGFB2 (transforming growth factor beta 2)
- IL10 (interleukin 10)
- MIF (macrophage migration inhibitory factor)
- WASF1 (WASP family member 1)
- ZNF35 (zinc finger protein 35)
- ABCB1 (ATP binding cassette subfamily B member 1)
- NPY (neuropeptide Y)
- AKR1B1 (aldo-keto reductase family 1 member B)
- PTGIS (prostaglandin I2 synthase)
- DDX39B (DExD-box helicase 39B)
- NEDD4 (NEDD4 E3 ubiquitin protein ligase)
- CUL1 (cullin 1)
- UMAD1 (UBAP1-MVB12-associated (UMA) domain containing 1)
- NFKBIZ (NFKB inhibitor zeta)
- IFNG (interferon gamma)
- POU5F1 (POU class 5 homeobox 1)
- COPS5 (COP9 signalosome subunit 5)
- IFNA1 (interferon alpha 1)
- RBX1 (ring-box 1)
- LMNA (lamin A/C)
- CASP8 (caspase 8)
- FBXO6 (F-box protein 6)
- SOD1 (superoxide dismutase 1)
- TNFRSF1B (TNF receptor superfamily member 1B)
- MLKL (mixed lineage kinase domain like pseudokinase)
- FASLG (Fas ligand)
- CTNNB1 (catenin beta 1)
- MICA (MHC class I polypeptide-related sequence A)
- CXCL9 (C-X-C motif chemokine ligand 9)
- CYP2C18 (cytochrome P450 family 2 subfamily C member 18)
- HMGB1 (high mobility group box 1)

Gene list: Toxic Epidermal Necrolysis
Link: https://www.disgenet.org/browser/0/1/0/C0014518
